# integrin activation (GO:0033622)

Organism: Mus musculus
Source: miEAA, GO Annotations indirect mature

microRNAs (25):
- mmu-miR-27b-3p
- mmu-miR-758-3p
- mmu-miR-29b-1-5p
- mmu-miR-140-3p
- mmu-miR-743a-3p
- mmu-miR-124-3p
- mmu-miR-29a-3p
- mmu-miR-324-3p
- mmu-miR-125b-2-3p
- mmu-miR-301b-3p
- mmu-miR-9-5p
- mmu-miR-743b-3p
- mmu-miR-1298-5p
- mmu-miR-224-5p
- mmu-miR-140-5p
- mmu-miR-17-5p
- mmu-miR-190a-5p
- mmu-miR-15a-5p
- mmu-miR-297a-5p
- mmu-miR-210-3p
- mmu-miR-149-5p
- mmu-miR-34b-5p
- mmu-miR-340-5p
- mmu-miR-1a-3p
- mmu-miR-206-3p
